acetyltransferase activity
Gallus gallus, Gene Ontology annotations

Catalysis of the transfer of an acetyl group to an acceptor molecule.

Identifier: GO:0016407
Synonyms: acetylase activity
Parent terms: is a acyltransferase activity, transferring groups other than amino-acyl groups
Child terms with annotated genes: N-acetyltransferase activity (56); O-acetyltransferase activity (7); S-acetyltransferase activity (3); C-acetyltransferase activity (6); platelet-activating factor acetyltransferase activity (2); tRNA uridine(34) acetyltransferase activity (1)
Aspect: molecular function
Evidence codes: IEA electronic annotation

Genes annotated directly (2):
- NAA10 (N-alpha-acetyltransferase 10, NatA catalytic subunit): contributes to, IEA | enables, IEA
- NAA15 (N(alpha)-acetyltransferase 15, NatA auxiliary subunit): contributes to, IEA

Genes annotated directly: enables, IEA (25):
LOC107056278, PNAT10, CREBBP, NAA50, LNAT, PNAT3, NAT8B, ESCO2, NAT10, KAT14, A0A8V0YU79, EP300, NAA30, GNPNAT1, A0A8V1AH72, NAA40, LOC121108905, KAT2A, NAA60, NAT8L, DLAT, KAT6A, NAA20, KAT2B, ESCO1

Further genes annotated to more specific terms (48):
A0A8V0X4X8, A0A8V0X4Y2, A0A8V0X885, AANAT, ACAA1, ACAA2, ACAT1, ACAT2, ATF2, BLOC1S1, BRD1, BRPF1, BRPF3, CASD1, CHAT, CLOCK, CRAT, CRATL, ELP3, FASN, GCAT, GNPAT, GTF2B, HADHB, HAT1,
HGSNAT, ING3, ING4, JADE1, KAT6B, KAT7, LCAT, LOC121111906, LPCAT1, MCM3AP, MEAF6, NAT9, NCOA1, NCOA3, PAFAH1B2, PDHX, PHF10, SAT1, SMARCE1, TAF1, TAF10, TAF9, USP22
